# calcium-dependent cysteine-type endopeptidase activity

Organism: Candidozyma auris
Source: Gene Ontology annotations
Aspect: molecular function
Evidence codes: IEA electronic annotation

Catalysis of the hydrolysis of nonterminal peptide bonds in a polypeptide chain by a mechanism using a cysteine residue at the enzyme active center, and requiring the presence of calcium.

Genes annotated directly (2):
- B9J08_004329: enables, IEA
- CJI97_004392: enables, IEA

Identifier: GO:0004198
Parent terms: is a cysteine-type endopeptidase activity
